Organism: Homo sapiens
Source: miEAA, GO Annotations indirect mature

microRNAs (336):
hsa-miR-29b-3p, hsa-miR-1304-3p, hsa-miR-205-5p, hsa-miR-3658, hsa-miR-5693, hsa-miR-23b-3p, hsa-miR-3679-3p, hsa-miR-630, hsa-miR-211-3p, hsa-miR-20b-5p, hsa-miR-7154-5p, hsa-miR-6759-3p, hsa-miR-6791-5p, hsa-miR-24-1-5p, hsa-miR-942-5p, hsa-miR-377-5p, hsa-miR-548am-3p, hsa-let-7b-5p, hsa-miR-320a-3p, hsa-miR-30c-1-3p, hsa-miR-181a-5p, hsa-miR-4667-3p, hsa-miR-6754-5p, hsa-miR-6884-3p, hsa-miR-631,
hsa-miR-221-5p, hsa-miR-548t-5p, hsa-miR-188-5p, hsa-miR-4292, hsa-miR-449b-5p, hsa-miR-3120-3p, hsa-miR-6856-3p, hsa-miR-4728-5p, hsa-miR-25-3p, hsa-miR-9-3p, hsa-miR-186-5p, hsa-miR-96-3p, hsa-miR-1295b-5p, hsa-miR-335-3p, hsa-miR-3121-5p, hsa-miR-3191-5p, hsa-miR-3920, hsa-miR-6888-5p, hsa-miR-1322, hsa-miR-6844, hsa-miR-6788-5p, hsa-miR-375-3p, hsa-miR-130b-5p, hsa-miR-330-5p, hsa-miR-887-5p,
hsa-miR-4438, hsa-miR-155-5p, hsa-miR-3689a-3p, hsa-miR-6797-5p, hsa-miR-548h-3p, hsa-miR-6807-5p, hsa-miR-6799-5p, hsa-miR-6501-5p, hsa-miR-627-5p, hsa-miR-32-5p, hsa-miR-3689b-3p, hsa-miR-3662, hsa-miR-548x-3p, hsa-miR-486-3p, hsa-miR-4789-5p, hsa-miR-26b-5p, hsa-miR-665, hsa-miR-4722-5p, hsa-miR-92b-3p, hsa-miR-146a-3p, hsa-miR-3661, hsa-miR-627-3p, hsa-miR-4521, hsa-miR-4485-5p, hsa-miR-449a,
hsa-miR-1178-5p, hsa-miR-329-3p, hsa-miR-5011-5p, hsa-miR-519d-3p, hsa-miR-1264, hsa-miR-5195-5p, hsa-miR-4697-3p, hsa-miR-30c-2-3p, hsa-miR-548ac, hsa-miR-3616-5p, hsa-miR-6516-5p, hsa-miR-3671, hsa-miR-452-3p, hsa-miR-25-5p, hsa-miR-183-5p, hsa-miR-20a-5p, hsa-miR-335-5p, hsa-miR-4493, hsa-miR-7975, hsa-miR-4768-3p, hsa-miR-519d-5p, hsa-miR-192-5p, hsa-miR-22-5p, hsa-miR-4308, hsa-miR-548aj-3p,
hsa-miR-3941, hsa-miR-6780a-5p, hsa-miR-130a-5p, hsa-miR-548az-5p, hsa-miR-3691-3p, hsa-miR-4659a-3p, hsa-miR-548n, hsa-miR-30b-3p, hsa-miR-1224-3p, hsa-miR-1229-3p, hsa-miR-548d-3p, hsa-miR-6825-5p, hsa-miR-1260b, hsa-miR-4478, hsa-miR-6513-5p, hsa-miR-148a-3p, hsa-miR-4482-5p, hsa-miR-3689c, hsa-miR-6853-3p, hsa-miR-5582-3p, hsa-miR-6515-5p, hsa-miR-15a-3p, hsa-miR-6884-5p, hsa-miR-484, hsa-miR-181b-5p,
hsa-miR-603, hsa-miR-605-3p, hsa-miR-4452, hsa-miR-2116-5p, hsa-miR-6086, hsa-miR-6805-3p, hsa-miR-3183, hsa-miR-3613-3p, hsa-miR-2114-5p, hsa-miR-26a-5p, hsa-miR-106b-5p, hsa-miR-1273h-5p, hsa-miR-30c-5p, hsa-miR-4677-5p, hsa-miR-4423-5p, hsa-miR-3913-5p, hsa-miR-4799-3p, hsa-miR-30d-3p, hsa-miR-6873-3p, hsa-miR-6507-5p, hsa-miR-433-3p, hsa-miR-4768-5p, hsa-miR-888-5p, hsa-miR-7977, hsa-miR-4529-5p,
hsa-miR-34a-5p, hsa-miR-219b-3p, hsa-miR-200a-3p, hsa-miR-4732-5p, hsa-miR-4537, hsa-miR-3678-3p, hsa-miR-4262, hsa-miR-1827, hsa-miR-4789-3p, hsa-miR-222-5p, hsa-miR-3921, hsa-miR-5701, hsa-miR-152-3p, hsa-miR-196a-5p, hsa-miR-377-3p, hsa-miR-3122, hsa-miR-548j-3p, hsa-miR-506-5p, hsa-miR-548ae-3p, hsa-miR-4524a-3p, hsa-miR-8485, hsa-miR-1247-3p, hsa-miR-30e-3p, hsa-let-7a-5p, hsa-miR-29a-3p,
hsa-miR-30a-3p, hsa-miR-548ah-3p, hsa-miR-6883-5p, hsa-miR-7856-5p, hsa-miR-1182, hsa-miR-548c-3p, hsa-miR-4720-5p, hsa-miR-3910, hsa-miR-4270, hsa-miR-6126, hsa-miR-4683, hsa-miR-17-5p, hsa-miR-4252, hsa-miR-149-3p, hsa-miR-3609, hsa-miR-548at-5p, hsa-miR-4284, hsa-miR-3065-3p, hsa-miR-130b-3p, hsa-miR-3127-5p, hsa-miR-3529-3p, hsa-miR-483-3p, hsa-miR-93-5p, hsa-miR-1273h-3p, hsa-miR-7160-5p,
hsa-miR-6089, hsa-miR-24-3p, hsa-miR-633, hsa-miR-302f, hsa-miR-4659b-3p, hsa-miR-136-5p, hsa-miR-218-5p, hsa-miR-550a-3-5p, hsa-miR-6875-3p, hsa-miR-5092, hsa-miR-937-5p, hsa-miR-4477b, hsa-miR-587, hsa-miR-485-5p, hsa-miR-10b-3p, hsa-miR-34c-5p, hsa-miR-5585-5p, hsa-miR-1277-5p, hsa-miR-384, hsa-miR-7106-5p, hsa-miR-4649-3p, hsa-miR-4433a-3p, hsa-miR-7151-3p, hsa-miR-148b-3p, hsa-miR-146a-5p,
hsa-miR-650, hsa-miR-5193, hsa-miR-615-3p, hsa-miR-3929, hsa-miR-506-3p, hsa-miR-3714, hsa-miR-548aq-3p, hsa-miR-1271-3p, hsa-miR-5588-5p, hsa-miR-338-3p, hsa-miR-4723-3p, hsa-miR-122-3p, hsa-miR-548ah-5p, hsa-miR-6779-5p, hsa-miR-6499-3p, hsa-miR-1910-3p, hsa-miR-3145-5p, hsa-miR-4441, hsa-let-7c-5p, hsa-miR-223-3p, hsa-miR-6511a-5p, hsa-miR-548z, hsa-miR-5694, hsa-miR-183-3p, hsa-miR-362-3p,
hsa-miR-660-3p, hsa-miR-30a-5p, hsa-miR-1206, hsa-miR-8081, hsa-miR-3612, hsa-miR-181c-5p, hsa-miR-3674, hsa-miR-1-3p, hsa-miR-23a-3p, hsa-miR-1298-5p, hsa-miR-6074, hsa-miR-6833-3p, hsa-miR-532-3p, hsa-miR-190a-3p, hsa-miR-2467-3p, hsa-miR-1260a, hsa-miR-6846-3p, hsa-miR-98-5p, hsa-miR-24-2-5p, hsa-miR-940, hsa-miR-143-3p, hsa-miR-1272, hsa-miR-511-5p, hsa-miR-181d-5p, hsa-miR-6887-3p,
hsa-miR-4524b-3p, hsa-miR-301b-5p, hsa-miR-29c-3p, hsa-miR-383-3p, hsa-miR-658, hsa-miR-5700, hsa-miR-92a-3p, hsa-miR-5094, hsa-miR-126-3p, hsa-miR-124-3p, hsa-miR-5691, hsa-miR-6504-3p, hsa-miR-23c, hsa-miR-3622b-5p, hsa-miR-6769b-3p, hsa-miR-6893-5p, hsa-miR-3160-5p, hsa-miR-6785-5p, hsa-miR-550a-5p, hsa-miR-4781-3p, hsa-miR-7110-3p, hsa-miR-6817-3p, hsa-miR-4653-5p, hsa-miR-29a-5p, hsa-miR-5702,
hsa-miR-455-3p, hsa-miR-4635, hsa-miR-134-5p, hsa-miR-1912-3p, hsa-miR-301a-5p, hsa-miR-548bb-3p, hsa-miR-769-5p, hsa-miR-573, hsa-miR-3130-5p, hsa-miR-215-5p, hsa-miR-4753-3p, hsa-miR-4704-3p, hsa-miR-138-1-3p, hsa-miR-6845-3p, hsa-miR-31-5p, hsa-miR-4257, hsa-miR-204-5p, hsa-miR-6832-5p, hsa-miR-450a-1-3p, hsa-miR-27a-5p, hsa-miR-5571-3p, hsa-miR-1910-5p, hsa-miR-8073, hsa-miR-6830-3p, hsa-miR-3685,
hsa-miR-744-3p, hsa-miR-526b-3p, hsa-miR-142-3p, hsa-miR-107, hsa-miR-6808-5p, hsa-miR-6885-3p, hsa-miR-1249-5p, hsa-miR-4796-3p, hsa-miR-106a-5p, hsa-miR-1252-3p, hsa-miR-17-3p

microRNA set: heterotypic cell-cell adhesion (GO:0034113)
